Organism: Mus musculus
Source: Alliance of Genome Resources disease annotations
Evidence codes: IEA electronic annotation

Associated genes (1):
- Sptlc1 (serine palmitoyltransferase, long chain base subunit 1): implicated via orthology, IEA based on SPTLC1 (Hsa)

Disease: juvenile amyotrophic lateral sclerosis type 27
An amyotrophic lateral sclerosis that is characterized by early childhood-onset lower extremity spasticity manifesting as toe walking and gait abnormalities, followed by progressive lower motor neuron-mediated weakness without sensory signs or symptoms and that has material basis in heterozygous mutation in the SPTLC1 gene on chromosome 9q22.
Identifier: DOID:0081381
Synonyms: ALS27; AMYOTROPHIC LATERAL SCLEROSIS 27, JUVENILE; amyotrophic lateral sclerosis type 27
Parent terms: is a autosomal dominant disease; is a Juvenile Amyotrophic Lateral Sclerosis
